aflatoxins-related hepatocellular carcinoma
Drosophila melanogaster, Alliance of Genome Resources disease annotations

A hepatocellular carcinoma that develops following exposure to aflatoxin.

Identifier: DOID:5022
Parent terms: is a hepatocellular carcinoma
Evidence codes: IEA electronic annotation

Associated genes (6):
- CG17636 (uncharacterized protein): marker via orthology, IEA based on Ggt1 (Rno)
- CG4829 (uncharacterized protein): marker via orthology, IEA based on Ggt1 (Rno)
- Ggt-1 (gamma-glutamyl transpeptidase): marker via orthology, IEA based on Ggt1 (Rno)
- Jheh1 (Juvenile hormone epoxide hydrolase 1): marker via orthology, IEA based on Ephx1 (Rno)
- Jheh2 (Juvenile hormone epoxide hydrolase 2): marker via orthology, IEA based on Ephx1 (Rno)
- Jheh3 (Juvenile hormone epoxide hydrolase 3): marker via orthology, IEA based on Ephx1 (Rno)
